Organism: Xenopus tropicalis
Source: Alliance of Genome Resources disease annotations
Evidence codes: IEA electronic annotation

Associated genes (8):
- LOC100492134 (complement C3): implicated via orthology, IEA based on C3 (Hsa)
- LOC101734099 (complement C3): implicated via orthology, IEA based on C3 (Hsa)
- LOC100497762 (complement C3): implicated via orthology, IEA based on C3 (Hsa)
- LOC100491968 (complement C3): implicated via orthology, IEA based on C3 (Hsa)
- LOC100497914 (complement C3): implicated via orthology, IEA based on C3 (Hsa)
- LOC108646250 (complement C3): implicated via orthology, IEA based on C3 (Hsa)
- c3 (complement C3): implicated via orthology, IEA based on C3 (Hsa)
- LOC100492966 (A.superbus venom factor 1): implicated via orthology, IEA based on C3 (Hsa)

Disease: age related macular degeneration 9
An age related macular degeneration conferred by variation in the C3 gene on chromosome 19p13.
Identifier: DOID:0110021
Synonyms: ARMD9
Parent terms: is a age related macular degeneration
